Organism: Mus musculus
Source: miEAA, GO Annotations indirect mature

microRNAs (26):
mmu-miR-200b-3p mmu-miR-466i-3p mmu-miR-9-5p mmu-miR-758-3p mmu-miR-135a-5p mmu-miR-340-5p mmu-miR-362-3p mmu-miR-339-5p mmu-miR-3093-5p mmu-miR-216a-5p mmu-miR-106a-5p mmu-miR-541-5p mmu-miR-17-5p mmu-miR-20a-5p mmu-miR-149-5p mmu-miR-669c-5p mmu-miR-760-5p mmu-miR-15a-5p mmu-miR-223-3p mmu-miR-16-5p mmu-miR-129-5p mmu-miR-301b-3p mmu-miR-669n mmu-miR-329-3p mmu-miR-425-5p
mmu-miR-216b-5p

microRNA set: negative regulation of dendritic spine maintenance (GO:1902951)
